mitotic sister chromatid biorientation
Candidozyma auris, Gene Ontology annotations

The mitotic cell cycle process in which sister chromatids establish stable, end-on attachments to the plus ends of microtubules emanating from opposite spindle poles, oriented such that separation can proceed. This is the final step in metaphase plate congression.

Identifier: GO:1990758
Parent terms: is a sister chromatid biorientation; is a attachment of mitotic spindle microtubules to kinetochore
Aspect: biological process
Evidence codes: IEA electronic annotation

Genes annotated directly: acts upstream of or within, IEA (4):
B9J08_001348, B9J08_002072, B9J08_003368, B9J08_004970
